Organism: Drosophila melanogaster
Source: FlyEnrichr library GO Biological Process GeneRIF
Set type: genes linked to the term through PubMed papers that mention both

Genes (14):
- Rbfox1 (RNA-binding Fox protein 1)
- Wnt4 (Wnt oncogene analog 4)
- Wnt6 (Wnt oncogene analog 6)
- mir-980 (mir-980 stem loop)
- chic (chickadee)
- BigH1 (Histone H1 variant BigH1)
- aub (aubergine)
- Lmx1a (LIM homeobox transcription factor 1 alpha)
- N (Notch)
- eyg (eyegone)
- nanos (nanos)
- Mlh1 (Mlh1)
- mir-125 (mir-125 stem loop)
- bam (bag of marbles)

Gene set: genitalia development (GO:0048806)
